# PMC7889351-6664453.f1.docx-15-Up-regulated Gene

Organism: Homo sapiens
Source: Enrichr library Rummagene signatures
Set type: gene sets mined from supplementary tables of open-access papers
Resource: https://rummagene.com/

Labelled up (18):
- BCL6 (BCL6 transcription repressor)
- CSF1 (colony stimulating factor 1)
- DDR2 (discoidin domain receptor tyrosine kinase 2)
- DLX3 (distal-less homeobox 3)
- FKBP1B (FKBP prolyl isomerase 1B)
- FYN (FYN proto-oncogene, Src family tyrosine kinase)
- GMCL1 (germ cell-less 1, spermatogenesis associated)
- GMCL2 (germ cell-less 2, spermatogenesis associated)
- ID2 (inhibitor of DNA binding 2)
- MDM2 (MDM2 proto-oncogene)
- MFGE8 (milk fat globule EGF and factor V/VIII domain containing)
- NFAT5 (nuclear factor of activated T cells 5)
- PHF19 (PHD finger protein 19)
- PHLDA1 (pleckstrin homology like domain family A member 1)
- PLK2 (polo like kinase 2)
- RNF19A (ring finger protein 19A, RBR E3 ubiquitin protein ligase)
- TRPS1 (transcriptional repressor GATA binding 1)
- TXNRD1 (thioredoxin reductase 1)

Study: PMC7889351
